Compounds and their targets, DGIdb
Organism: Homo sapiens

Triazole derivative 6: OXTR (TTD)
Pyrrolidine derivative 11: OXTR (TTD)
Triazole derivative 4: OXTR (TTD)
Triazole derivative 7: OXTR (TTD)
Pyrrolidine derivative 13: OXTR (TTD); AVPR1A (TTD)
PMID28906174-Compound-figure1g: OXTR (TTD); AVPR1A (TTD)
FE 202767: OXTR (agonist; ChEMBL)
CARBETOCIN: OXTR (agonist; ChEMBL, GuideToPharmacology, TEND, TTD, TdgClinicalTrial); AVPR1A (DTC)
[THR4,GLY7]OT: OXTR (agonist; GuideToPharmacology); AVPR1A (agonist; GuideToPharmacology)
[PHE3]OT: OXTR (agonist; GuideToPharmacology); AVPR2 (agonist; GuideToPharmacology)
LIT-001: OXTR (agonist; GuideToPharmacology); AVPR2 (agonist; GuideToPharmacology); AVPR1A (agonist; GuideToPharmacology)
NOLASIBAN: OXTR (inhibitor; ChEMBL)
RETOSIBAN: OXTR (inhibitor; ChEMBL, GuideToPharmacology, TTD)
BARUSIBAN: OXTR (inhibitor; ChEMBL, TTD)
EPELSIBAN: OXTR (inhibitor; ChEMBL, TTD)
L-372662: OXTR (inhibitor; GuideToPharmacology)
L-366,948: OXTR (inhibitor; GuideToPharmacology)
L-369,020: OXTR (inhibitor; GuideToPharmacology)
COMPOUND 37 [PMID: 16250654]: OXTR (inhibitor; GuideToPharmacology)
L-368,930: OXTR (inhibitor; GuideToPharmacology)
DESGLYNH2-D(CH2)5[TYR(ME)2,THR4,ORN8]OT: OXTR (inhibitor; GuideToPharmacology)
[MPA1,D-TYR(ET)2,D-TIC7,AIB9]OT: OXTR (inhibitor; GuideToPharmacology)
L-365,209: OXTR (inhibitor; GuideToPharmacology)
L-366,682: OXTR (inhibitor; GuideToPharmacology)
[MPA1,D-TYR(ET)2,D-TIC7]OT: OXTR (inhibitor; GuideToPharmacology)
[MPA1,D-TYR(ET)2,D-TIC7,D-TIC9]OT: OXTR (inhibitor; GuideToPharmacology)
[125I]D(CH2)5[TYR(ME)2,THR4,ORN8,TYR-NH29]OVT: OXTR (inhibitor; GuideToPharmacology)
L-368,228: OXTR (inhibitor; GuideToPharmacology)
L-368,899: OXTR (inhibitor; GuideToPharmacology)
L-371,257: OXTR (inhibitor; GuideToPharmacology)
[35S]NON-PEPTIDE OT ANTAGONIST: OXTR (inhibitor; GuideToPharmacology)
L-367,773: OXTR (inhibitor; GuideToPharmacology)
L-366,875: OXTR (inhibitor; GuideToPharmacology)
L-366,509: OXTR (inhibitor; GuideToPharmacology)
L-367,938: OXTR (inhibitor; GuideToPharmacology)
D(CH2)5[TYR(ME)2,THR4,TYR(3125I)-NH29]OVT: OXTR (inhibitor; GuideToPharmacology); AVPR1A (inhibitor; GuideToPharmacology)
D(CH2)5[TYR(ME)2,THR4,PHE(3125I,4N3)-NH29]OVT: OXTR (inhibitor; GuideToPharmacology); AVPR1A (inhibitor; GuideToPharmacology)
L023103: OXTR (inhibitor; GuideToPharmacology); AVPR1A (inhibitor; GuideToPharmacology)
RO5028442: OXTR (inhibitor; GuideToPharmacology); AVPR1A (inhibitor; GuideToPharmacology); AVPR2 (inhibitor; GuideToPharmacology)
L-βγ-MEATP: P2RX1 (agonist; GuideToPharmacology)
